GO term: channel activator activity
Species: Mus musculus
Database: Gene Ontology annotations
Description: Direct interaction with a channel (binding or modification), resulting in its opening. A channel catalyzes energy-independent facilitated diffusion, mediated by passage of a solute through a transmembrane aqueous pore or channel.
Identifier: GO:0099103
Synonyms: channel gating activity
Parent terms: is a channel regulator activity; is a transporter activator activity
Child terms with annotated genes: potassium channel activator activity (12)
Aspect: molecular function
Evidence codes: IDA direct assay; IEA electronic annotation; IMP mutant phenotype; ISO sequence orthology; ISS sequence or structural similarity

Genes annotated directly (7):
- Stim1 (stromal interaction molecule 1): enables, IDA (part of phospholipase C-activating G protein-coupled acetylcholine receptor signaling pathway; occurs in plasma membrane) PMID:18452988; IMP (part of phospholipase C-activating G protein-coupled receptor signaling pathway) PMID:31664108; ISO (occurs in plasma membrane) PMID:18644792
- Ank2 (ankyrin 2, brain): enables, IMP (occurs in cardiac muscle tissue of atrium; has input UniProtKB:P27732) PMID:21859974
- Ank3 (ankyrin 3, epithelial): enables, ISS; ISO
- Sting1 (stimulator of interferon response cGAMP interactor 1): enables, ISS
- Fhl1 (four and a half LIM domains 1): enables, ISO
- Arfgap2 (ARF GTPase activating protein 2): enables, ISS; IEA; ISO
- Smdt1 (single-pass membrane protein with aspartate rich tail 1): enables, ISS; IEA; ISO

Genes annotated directly: enables, IEA; ISO (4):
Actn2 Cachd1 Nherf1 Rangrf

Further genes annotated to more specific terms (10):
- Akt1 (Akt serine/threonine kinase 1)
- Akap9 (A kinase anchor protein 9)
- Lrrc52 (leucine rich repeat containing 52)
- Lrrc38 (leucine rich repeat containing 38)
- Gnao1 (guanine nucleotide binding protein, alpha O)
- Lrrc55 (leucine rich repeat containing 55)
- Gnb1 (guanine nucleotide binding protein (G protein), beta 1)
- Lrrc26 (leucine rich repeat containing 26)
- Gng2 (guanine nucleotide binding protein (G protein), gamma 2)
- Abcc9 (ATP-binding cassette, sub-family C member 9)
